Organism: Mus musculus
Source: miEAA, GO Annotations indirect mature

microRNAs (22):
- mmu-miR-17-5p
- mmu-miR-466f-3p
- mmu-miR-297b-3p
- mmu-miR-15a-5p
- mmu-miR-466a-3p
- mmu-miR-381-3p
- mmu-miR-1b-5p
- mmu-miR-669b-5p
- mmu-miR-466p-3p
- mmu-miR-30e-5p
- mmu-miR-467g
- mmu-miR-466e-3p
- mmu-miR-466c-3p
- mmu-miR-466m-3p
- mmu-miR-467f
- mmu-miR-539-3p
- mmu-miR-466o-3p
- mmu-miR-669m-3p
- mmu-miR-466b-3p
- mmu-miR-669f-3p
- mmu-miR-466d-3p
- mmu-miR-5098

microRNA set: phosphatidylcholine transfer activity (GO:0120019)
